Organism: Homo sapiens
Source: Enrichr library WikiPathways 2016
Set type: genes taking part in a curated pathway
Resource: http://www.wikipathways.org/index.php/Download_Pathways

Genes (52):
- ABL1 (ABL proto-oncogene 1, non-receptor tyrosine kinase)
- ATM (ATM serine/threonine kinase)
- CCND1 (cyclin D1)
- CCND3 (cyclin D3)
- CCNE1 (cyclin E1)
- CDC25A (cell division cycle 25A)
- CDK6 (cyclin dependent kinase 6)
- CDKN1A (cyclin dependent kinase inhibitor 1A)
- CDKN1B (cyclin dependent kinase inhibitor 1B)
- CREB1 (cAMP responsive element binding protein 1)
- E2F1 (E2F transcription factor 1)
- H2AX (H2A.X variant histone)
- MIR100 (microRNA 100)
- MIR106B (microRNA 106b)
- MIR143 (microRNA 143)
- MIR145 (microRNA 145)
- MIR15B (microRNA 15b)
- MIR16-1 (microRNA 16-1)
- MIR17 (microRNA 17)
- MIR181A1 (microRNA 181a-1)
- MIR181B1 (microRNA 181b-1)
- MIR195 (microRNA 195)
- MIR19A (microRNA 19a)
- MIR19B1 (microRNA 19b-1)
- MIR203A (microRNA 203a)
- MIR20A (microRNA 20a)
- MIR21 (microRNA 21)
- MIR210 (microRNA 210)
- MIR221 (microRNA 221)
- MIR222 (microRNA 222)
- MIR223 (microRNA 223)
- MIR23A (microRNA 23a)
- MIR23B (microRNA 23b)
- MIR25 (microRNA 25)
- MIR27A (microRNA 27a)
- MIR29B1 (microRNA 29b-1)
- MIR3074 (microRNA 3074)
- MIR330 (microRNA 330)
- MIR371A (microRNA 371a)
- MIR372 (microRNA 372)
- MIR373 (microRNA 373)
- MIR449A (microRNA 449a)
- MIR449B (microRNA 449b)
- MIR449C (microRNA 449c)
- MIR497 (microRNA 497)
- MIR503 (microRNA 503)
- MIR92A1 (microRNA 92a-1)
- MIR93 (microRNA 93)
- MIRLET7B (microRNA let-7b)
- MYC (MYC proto-oncogene, bHLH transcription factor)
- RAD52 (RAD52 DNA repair protein)
- TP53 (tumor protein p53)

Gene list: miRNAs involved in DNA damage response Homo sapiens WP1545
